# KDU691

Organism: Homo sapiens
Source: Probes & Drugs

Targets (5):
- PI4KA (phosphatidylinositol 4-kinase alpha): biochemical pActivity 5.85
- PIK3C3 (phosphatidylinositol 3-kinase catalytic subunit type 3): biochemical pActivity 5.04
- PIK3CB (phosphatidylinositol-4,5-bisphosphate 3-kinase catalytic subunit beta): biochemical pActivity 5.56
- PIK3CD (phosphatidylinositol-4,5-bisphosphate 3-kinase catalytic subunit delta): biochemical pActivity 5.51
- PIK3CG (phosphatidylinositol-4,5-bisphosphate 3-kinase catalytic subunit gamma): biochemical pActivity 5.23
